# Thoracic lordosis

Organism: Homo sapiens
Source: Human Phenotype Ontology gene annotations

Thoracic lordosis refers to an abnormal curvature of the thoracic spine in which the thoracic spine displays lordosis (inward curve) instead of the normal kyphosis (outward curve).

Genes with this phenotype in their diseases (4):
- CHST14 (carbohydrate sulfotransferase 14): Musculocontractural Ehlers-Danlos syndrome (ORPHA:2953, frequent); Ehlers-Danlos syndrome, musculocontractural type 1 (OMIM:601776, 3/3)
- DSE (dermatan sulfate epimerase): Musculocontractural Ehlers-Danlos syndrome (ORPHA:2953, frequent)
- FBN1 (fibrillin 1): Marfan syndrome (OMIM:154700, 16/21)
- RPS6KA3 (ribosomal protein S6 kinase A3): Coffin-Lowry syndrome (OMIM:303600, 4/4)

Identifier: HP:0430043
Parent terms: is a Abnormal curvature of the vertebral column
